Gene set: TG(16:0/22:4(7Z,10Z,13Z,16Z)/22:2(13Z,16Z))
Species: Homo sapiens
Database: Harmonizome dataset HMDB Metabolites of Enzymes
Link: http://www.hmdb.ca/metabolites/HMDB44435
Set type: metabolite
Association: protein-metabolite associations by manual literature curation
Measurement: association by literature curation

Genes (34):
- LIPF (lipase F, gastric type)
- MTTP (microsomal triglyceride transfer protein)
- MOGAT3 (monoacylglycerol O-acyltransferase 3)
- APOA5 (apolipoprotein A5)
- PNLIPRP1 (pancreatic lipase related protein 1)
- CEL (carboxyl ester lipase)
- PNLIPRP2 (pancreatic lipase related protein 2 (gene/pseudogene))
- CPT1B (carnitine palmitoyltransferase 1B)
- PNPLA3 (patatin like domain 3, 1-acylglycerol-3-phosphate O-acyltransferase)
- SLC27A1 (solute carrier family 27 member 1)
- DGAT2 (diacylglycerol O-acyltransferase 2)
- APOA1 (apolipoprotein A1)
- CES1 (carboxylesterase 1)
- CPT1A (carnitine palmitoyltransferase 1A)
- CETP (cholesteryl ester transfer protein)
- PNPLA4 (patatin like domain 4, phospholipase and triacylglycerol lipase)
- MOGAT1 (monoacylglycerol O-acyltransferase 1)
- DGAT1 (diacylglycerol O-acyltransferase 1)
- CPT2 (carnitine palmitoyltransferase 2)
- LIPE (lipase E, hormone sensitive type)
- LPL (lipoprotein lipase)
- MOGAT2 (monoacylglycerol O-acyltransferase 2)
- APOE (apolipoprotein E)
- LIPA (lipase A, lysosomal acid type)
- P4HB (prolyl 4-hydroxylase subunit beta)
- APOC3 (apolipoprotein C3)
- APOB (apolipoprotein B)
- PLB1 (phospholipase B1)
- APOA4 (apolipoprotein A4)
- LIPC (lipase C, hepatic type)
- MGLL (monoglyceride lipase)
- CD36 (CD36 molecule (CD36 blood group))
- LIPG (lipase G, endothelial type)
- PNLIP (pancreatic lipase)
